Organism: Mus musculus
Source: Gene Ontology annotations
Aspect: cellular component
Evidence codes: IBA biological aspect of ancestor; IDA direct assay; IEA electronic annotation; ISO sequence orthology; ISS sequence or structural similarity; NAS non-traceable author statement

Genes annotated directly (36):
- Rps21 (ribosomal protein S21): part of, NAS PMID:25901680; IDA PMID:36517592; ISS; IBA; 2 more
- Rps14 (ribosomal protein S14): part of, NAS PMID:25901680; IDA PMID:36517592; IBA; ISO; 1 more
- Rps18 (ribosomal protein S18): part of, NAS PMID:25901680; IDA PMID:36517592; ISO; IEA
- Rps19 (ribosomal protein S19): part of, NAS PMID:25901680; IDA PMID:36517592; ISS; IBA; 1 more
- Rps13 (ribosomal protein S13): part of, NAS PMID:25901680; IDA PMID:36517592; IBA; ISO; 1 more
- Rps10 (ribosomal protein S10): part of, NAS PMID:25901680; IDA PMID:36517592; IBA; ISO; 1 more
- Rps17 (ribosomal protein S17): part of, NAS PMID:25901680; IDA PMID:36517592; IBA; ISO; 2 more
- Rps7 (ribosomal protein S7): part of, NAS PMID:25901680; IDA PMID:36517592; IBA; ISO; 1 more
- Rps15 (ribosomal protein S15): part of, NAS PMID:25901680; IDA PMID:36517592; IBA; ISO; 1 more
- Larp4 (La ribonucleoprotein 4): colocalizes with, ISO
- Rps25 (ribosomal protein S25): part of, NAS PMID:25901680; IDA PMID:36517592; IBA; ISO; 1 more
- Rpsa (ribosomal protein SA): part of, NAS PMID:25901680; IDA PMID:36517592; IBA; ISO; 1 more
- Rps27 (ribosomal protein S27): part of, IDA PMID:36517592; IBA; ISO
- Rps28 (ribosomal protein S28): part of, NAS PMID:25901680; IDA PMID:36517592; ISS; IBA; 2 more
- Ddx3x (DEAD box helicase 3, X-linked): colocalizes with, ISS; ISO
- Rps12 (ribosomal protein S12): part of, NAS PMID:25901680; IBA; ISO
- Rps8 (ribosomal protein S8): part of, NAS PMID:25901680; IDA PMID:36517592; IBA; ISO; 1 more
- Rps2 (ribosomal protein S2): part of, NAS PMID:25901680; IDA PMID:36517592; IBA; ISO
- Rps15a (ribosomal protein S15A): part of, NAS PMID:25901680; IDA PMID:36517592; IBA; ISO; 1 more
- Rps27l (ribosomal protein S27-like): part of, IBA
- Rps9 (ribosomal protein S9): part of, NAS PMID:25901680; IDA PMID:36517592; IBA; ISO; 1 more
- Fau (FAU ubiquitin like and ribosomal protein S30 fusion): part of, NAS PMID:25901680; IDA PMID:36517592; IEA; ISO
- Rps24 (ribosomal protein S24): part of, NAS PMID:25901680; IDA PMID:36517592; IBA; ISO; 1 more
- Rps20 (ribosomal protein S20): part of, NAS PMID:25901680; IDA PMID:36517592; IBA; ISO
- Rps3 (ribosomal protein S3): part of, NAS PMID:25901680; IDA PMID:36517592; IBA; ISO; 1 more
- Rps27a (ribosomal protein S27A): part of, NAS PMID:25901680; ISO
- Rps4x (ribosomal protein S4, X-linked): part of, NAS PMID:25901680; IDA PMID:36517592; IBA; IEA; 1 more
- Rps26 (ribosomal protein S26): part of, NAS PMID:25901680; IDA PMID:36517592; ISS; IBA; 2 more
- Rps11 (ribosomal protein S11): part of, NAS PMID:25901680; IDA PMID:36517592; IBA; ISO; 1 more
- Rps6 (ribosomal protein S6): part of, IDA (part of testis) PMID:23500592; NAS PMID:25901680; IDA PMID:36517592; ISO
- Rps29 (ribosomal protein S29): part of, NAS PMID:25901680; IDA PMID:36517592; ISS; IBA; 2 more
- Rps16 (ribosomal protein S16): part of, NAS PMID:25901680; IDA PMID:36517592; IBA; ISO; 1 more
- Rps23 (ribosomal protein S23): part of, NAS PMID:25901680; IDA PMID:36517592; ISS; IBA; 2 more
- Dhx29 (DExH-box helicase 29): part of, IEA; ISO
- Rps3a1 (ribosomal protein S3A1): part of, NAS PMID:25901680; IDA PMID:36517592; ISO; IEA
- Rps5 (ribosomal protein S5): part of, NAS PMID:25901680; IDA PMID:36517592; ISS; IBA; 2 more

GO term: cytosolic small ribosomal subunit
The small subunit of a ribosome located in the cytosol.
Identifier: GO:0022627
Parent terms: is a small ribosomal subunit; part of cytosolic ribosome
